preribosome
Rattus norvegicus, Gene Ontology annotations

Any complex of pre-rRNAs, ribosomal proteins, and associated proteins formed during ribosome biogenesis.

Identifier: GO:0030684
Parent terms: is a ribonucleoprotein complex
Child terms with annotated genes: 90S preribosome (27); preribosome, large subunit precursor (16); preribosome, small subunit precursor (13); small-subunit processome (84)
Aspect: cellular component
Evidence codes: ISO sequence orthology

Genes annotated directly (3):
- Imp3 (IMP U3 small nucleolar ribonucleoprotein 3): part of, ISO
- Imp4 (IMP U3 small nucleolar ribonucleoprotein 4): part of, ISO
- Pin4 (peptidylprolyl cis/trans isomerase, NIMA-interacting 4): part of, ISO

Further genes annotated to more specific terms (112):
- Aatf (apoptosis antagonizing transcription factor)
- Bms1 (BMS1 ribosome biogenesis factor)
- Bop1 (BOP1 ribosomal biogenesis factor)
- Bysl (bystin-like)
- Casp8 (caspase 8)
- Dcaf13 (DDB1 and CUL4 associated factor 13)
- Dhx37 (DEAH-box helicase 37)
- Dimt1 (DIM1 rRNA methyltransferase and ribosome maturation factor)
- Dnttip2 (deoxynucleotidyltransferase, terminal, interacting protein 2)
- Ebna1bp2 (EBNA1 binding protein 2)
- Emg1 (EMG1 N1-specific pseudouridine methyltransferase)
- Exosc10 (exosome component 10)
- Fbl (fibrillarin rRNA 2'-O-methyltransferase)
- Fbll1 (fibrillarin like rRNA 2'-O-methyltransferase 1)
- Fcf1 (Fcf1 rRNA-processing protein)
- Fsaf1 (40S small subunit processome assembly factor 1)
- Ftsj3 (FtsJ RNA 2'-O-methyltransferase 3)
- Heatr1 (HEAT repeat containing 1)
- Kri1 (KRI1 homolog)
- Krr1 (KRR1 small subunit processome component)
- LOC100364427 (ribosomal protein S12-like)
- LOC102551819 (U3 small nucleolar RNA-associated protein 14 homolog B-like)
- LOC120097492 (uncharacterized LOC120097492)
- LOC120100003 (40S ribosomal protein S12-like)
- Ltv1 (LTV1 ribosome biogenesis factor)
- Mak16 (MAK16 homolog)
- Mphosph10 (M-phase phosphoprotein 10)
- Mrto4 (MRT4 homolog, ribosome maturation factor)
- Nat10 (N-acetyltransferase 10)
- Ngdn (neuroguidin)
- Nip7 (nucleolar pre-rRNA processing protein NIP7)
- Nob1 (NIN1 (RPN12) binding protein 1 homolog)
- Noc2l (NOC2-like nucleolar associated transcriptional repressor)
- Noc4l (nucleolar complex associated 4 homolog)
- Nol10 (nucleolar protein 10)
- Nol6 (nucleolar protein 6)
- Nol7 (nucleolar protein 7)
- Nop14 (NOP14 nucleolar protein)
- Nop56 (NOP56 ribonucleoprotein)
- Nop58 (NOP58 ribonucleoprotein)
- Nop9 (NOP9 nucleolar protein)
- Nsa2 (NSA2 ribosome biogenesis factor)
- Pdcd11 (programmed cell death 11)
- Pes1 (pescadillo ribosomal biogenesis factor 1)
- Pno1 (partner of NOB1 homolog)
- Prkdc (protein kinase, DNA-activated, catalytic subunit)
- Pwp2 (PWP2, small subunit processome component)
- Rcl1 (RNA terminal phosphate cyclase-like 1)
- Riok1 (RIO kinase 1)
- Riok2 (RIO kinase 2)
- Riok3 (RIO kinase 3)
- Rpf1 (ribosome production factor 1)
- Rps11 (ribosomal protein S11)
- Rps12 (ribosomal protein S12)
- Rps12l1 (ribosomal protein S12 like 1)
- Rps12l12 (ribosomal protein S12-like 12)
- Rps12l2 (ribosomal protein S12-like 2)
- Rps12l7 (ribosomal protein S12-like 7)
- Rps12l8 (ribosomal protein S12 like 8)
- Rps13 (ribosomal protein S13)
- Rps13l1 (ribosomal protein S13 like 1)
- Rps14 (ribosomal protein S14)
- Rps15a (ribosomal protein S15a)
- Rps16 (ribosomal protein S16)
- Rps17 (ribosomal protein S17)
- Rps19 (ribosomal protein S19)
- Rps19bp1 (ribosomal protein S19 binding protein 1)
- Rps23 (ribosomal protein S23)
- Rps24 (ribosomal protein S24)
- Rps27 (ribosomal protein S27)
- Rps27a (ribosomal protein S27a)
- Rps28 (ribosomal protein S28)
- Rps3a (ribosomal protein S3a)
- Rps4x (ribosomal protein S4, X-linked)
- Rps5 (ribosomal protein S5)
- Rps6 (ribosomal protein S6)
- Rps7 (ribosomal protein S7)
- Rps8 (ribosomal protein S8)
- Rps9 (ribosomal protein S9)
- Rps9l1 (ribosomal protein S9 like 1)
- Rrp1 (ribosomal RNA processing 1)
- Rrp1b (ribosomal RNA processing 1B)
- Rrp36 (ribosomal RNA processing 36)
- Rrp7a (ribosomal RNA processing 7 homolog A)
- Rrp9 (ribosomal RNA processing 9, U3 small nucleolar RNA binding protein)
- Rrs1 (regulator of ribosome synthesis 1)
- Slx9 (SLX9 ribosome biogenesis factor)
- Snu13 (small nuclear ribonucleoprotein 13)
- Snu13l1 (small nuclear ribonucleoprotein 13 like 1)
- Srfbp1 (serum response factor binding protein 1)
- Tbl3 (transducin (beta)-like 3)
- Tex54 (testis expressed 54)
- Tsr1 (TSR1, ribosome maturation factor)
- Utp11 (UTP11, small subunit processome component)
- Utp14a (UTP14A small subunit processome component)
- Utp15 (UTP15, small subunit processome component)
- Utp18 (UTP18 small subunit processome component)
- Utp20 (UTP20 small subunit processome component)
- Utp23 (UTP23, small subunit processome component)
- Utp25 (UTP25 small subunit processome component)
- Utp3 (UTP3, small subunit processome component)
- Utp4 (UTP4 small subunit processome component)
- Utp6 (UTP6 small subunit processome component)
- Wdr12 (WD repeat domain 12)
- Wdr3 (WD repeat domain 3)
- Wdr36 (WD repeat domain 36)
- Wdr43 (WD repeat domain 43)
- Wdr46 (WD repeat domain 46)
- Wdr75 (WD repeat domain 75)
- Xrcc5 (X-ray repair cross complementing 5)
- Zfp622 (zinc finger protein 622)
- Zfp622l1 (zinc finger protein 622 like 1)
